Set: leak channel activity (GO:0022840)
Species: Caenorhabditis elegans
Database: WormEnrichr library GO Molecular Function GeneRIF Predicted zscore
Set type: genes predicted for the term from their co-expression with genes already linked to it

Genes (200):
aat-5, abts-3, acy-2, aex-3, aexr-3, amt-3, arcp-1, atln-2, avr-14, bug-1, C03H5.6, C26D10.6, cab-1, cah-6, cal-4, camt-1, ccb-1, cdka-1, cest-19, cha-1, che-7, cho-1, ckr-1, ckr-2, cla-1,
clh-2, clip-1, cpna-4, cpna-5, daf-37, dgk-1, dgk-3, dgk-5, DH11.5, dmsr-1, dmsr-8, dop-1, dop-2, dop-3, dop-5, drn-1, dyn-1, eat-4, egl-10, egl-2, egl-21, egl-8, exp-2, F10E7.9, F19C6.3,
F20A1.4, F20D6.8, F21D12.3, F25E5.16, F28E10.1, F32B5.7, F54C9.7, F54G2.1, flp-1, flp-18, flp-9, frm-8, frpr-18, frpr-9, gar-1, gar-2, gbb-1, gbb-2, glb-24, glb-25, glc-3, glr-5, gnrr-4, gpa-3, gpa-7,
gpcp-1, H01G02.3, H10E21.5, ida-1, ilcr-1, jip-1, jnk-1, K05F1.6, kcc-2, kcnl-1, kcnl-3, kin-1, klp-4, klu-1, kvs-3, lev-10, lgc-39, lgc-46, lgc-50, lgc-56, lgc-58, lge-1, lim-9, M03C11.1, madd-4,
marc-5, mec-1, mfsd-6, mgl-2, mgl-3, mpz-1, nanp-1, nca-2, ncx-4, nep-11, nep-21, nep-26, nhr-157, nlp-13, nlp-14, nlp-8, npr-16, npr-2, npr-27, npr-3, npr-7, nrsn-1, nrx-1, nssp-70, olrn-1,
pde-1, pde-3, pde-4, pdf-1, pdfr-1, pghm-1, pitp-1, plc-1, pll-1, prhg-1, ptl-1, qui-1, rab-3, rbf-1, rga-6, rgs-6, rhgf-1, rimb-1, rpy-1, sbt-1, scd-2, seb-3, shl-1, sipa-1, slo-2,
snt-1, snt-4, srsy-2, sta-1, sue-1, sul-2, syd-1, T07F12.4, T12A7.2, T28D6.5, tag-180, tax-6, tbc-16, tbc-8, tmc-1, tom-1, tpa-1, trk-1, trp-1, trp-2, twk-17, twk-2, twk-39, tyra-3, ubc-17,
unc-1, unc-10, unc-103, unc-104, unc-13, unc-17, unc-18, unc-2, unc-25, unc-31, unc-36, unc-41, unc-58, unc-64, unc-7, unc-77, unc-79, unc-80, unc-9, VM106R.1, W05H12.1, ZC581.9, zig-5, ZK265.7, ZK721.3
